Organism: Homo sapiens
Source: Harmonizome dataset HuBMAP ASCT+B Annotations
Set type: cell type
Association: gene-cell type associations from curated genetic association studies
Measurement: association by various assays and literature curation

Genes (12):
ACTA1, CDR2, KLHL41, MYL11, MYOG, NEB, NNAT, PTPRC, TNNI2, TNNT3, TPM2, TTN

Gene set: Thoracic thymus_CT1_myo-medullary thymic epithelial cell
Link: http://purl.obolibrary.org/obo/CL_0009075
